GO term: microspike assembly
Species: Rattus norvegicus
Database: Gene Ontology annotations
Description: Formation of a microspike, a dynamic, actin-rich projection extending from the surface of a migrating animal cell.
Identifier: GO:0030035
Synonyms: microspike biosynthesis; microspike formation
Parent terms: is a plasma membrane bounded cell projection assembly
Aspect: biological process
Evidence codes: IEA electronic annotation; ISO sequence orthology; ISS sequence or structural similarity

Genes annotated directly (4):
- Fgd4 (FYVE, RhoGEF and PH domain containing 4): acts upstream of or within, ISO
- Fscn1 (fascin actin-bundling protein 1): involved in, ISS; ISO
- Actn2 (actinin alpha 2): involved in, IEA; ISO
- Abl1 (ABL proto-oncogene 1, non-receptor tyrosine kinase): acts upstream of or within, ISO
